PSD (Homo sapiens): relations recorded in MSigDB transcription factor motif sets

PSD has its expression controlled by AHR; ATF4; EGR1; EGR2; EGR3; ETV4; GCM1; HIF1A; ITGAL; LEF1; MAZ; MYOD1; NRF1; OR5I1; PAX4; PAX5; PITX2; REPIN1; RFX1; SMAD1; SP1; SPZ1; SREBF1; STAT5A; STAT5B.
PSD has its expression controlled by TCF12; TCF3; TFAP4; UBP1; ZBTB14; ZEB1.